Organism: Homo sapiens
Source: Harmonizome dataset MW Enzyme Metabolite Associations
Set type: metabolite
Association: protein-metabolite associations from low-throughput or high-throughput metabolomics studies
Measurement: association by data aggregation

Genes (7):
- NME1 (NME/NM23 nucleoside diphosphate kinase 1)
- NME2 (NME/NM23 nucleoside diphosphate kinase 2)
- NME4 (NME/NM23 nucleoside diphosphate kinase 4)
- NME1-NME2 (NME1-NME2 readthrough)
- NME6 (NME/NM23 nucleoside diphosphate kinase 6)
- ENTPD8 (ectonucleoside triphosphate diphosphohydrolase 8)
- DTYMK (deoxythymidylate kinase)

Gene set: dTDP
A thymidine phosphate having a diphosphate group at the 5'-position. (Chemical Entities of Biological Interest Ontology, CHEBI_18075)
Link: https://www.kegg.jp/entry/C00363
